GO term: angiotensin receptor binding
Species: Danio rerio
Database: Gene Ontology annotations
Description: Binding to an angiotensin receptor.
Identifier: GO:0031701
Parent terms: is a G protein-coupled receptor binding
Aspect: molecular function
Evidence codes: IBA biological aspect of ancestor

Genes annotated directly (1):
- arrb2a (arrestin, beta 2a): enables, IBA
